PCYT2 (Homo sapiens): relations recorded in MSigDB transcription factor motif sets

PCYT2 has its expression controlled by BACH1; CEBPA; DDIT3; E2F1; GATA1; GATA2; GCM1; GFI1; JUN; LEF1; MAX; MAZ; MECOM; MYB; MYC; NRF1; OR5I1; POU2F1; RB1; RUNX1; SP1; SREBF1; STAT1; TFDP1; YY1.
PCYT2 has its expression controlled by ZEB1.